Organism: Sus scrofa
Source: Gene Ontology annotations
Aspect: biological process
Evidence codes: IEA electronic annotation

Genes annotated directly (1):
- KIF5B (kinesin family member 5B): involved in, IEA

GO term: regulation of modification of synapse structure, modulating synaptic transmission
Any process that regulates the modification of synaptic structure and as a result regulates synaptic transmission.
Identifier: GO:0098987
Parent terms: is a modulation of chemical synaptic transmission; is a regulation of modification of synaptic structure
